Organism: Homo sapiens
Source: Enrichr library ENCODE and ChEA Consensus TFs from ChIP-X
Set type: target genes near binding peaks of a transcription factor in ChIP experiments

Genes (315):
ABCC12, ABL1, ACADVL, ACTN4, ACTR8, ADAR, ADGRF1, ADK, AFF1, AHI1, AKT1, ALAD, ALPL, AP3S1, APBA2, APOC4, ARF5, ARL1, ASCL1, ASPNAT, ATP23, ATP5ME, ATP9B, BACH1, BBC3,
BCAT2, BCL10, BLK, BLZF1, BMF, C6, CALD1, CAMSAP1, CBL, CBX4, CDCA4, CDH1, CDK6, CEP43, CFB, CGREF1, CHD1, CHIC2, CLDN3, CLIC1, CLP1, CLPS, CLTC, CMTM6, CNOT2,
COA6, COLGALT1, COLGALT2, CPEB3, CRTC3, CRYM, CSTB, CTRL, CXCL9, DAPK1, DDX10, DEGS1, DIDO1, DMTF1, DNMT3A, DYNLT1, DYRK2, ECHDC3, EDC3, EGFR, EGR1, EGR2, ELF2, EMC2, ENTPD8,
EPHB1, ERBB4, ERC1, ERLIN1, ERMARD, ESR1, ETV5, FAH, FAM234A, FKBP5, FOSL2, GADD45B, GBA2, GBP2, GGPS1, GLI2, GNPNAT1, GOLIM4, GOT1, GPLD1, GPR37L1, GSR, GSTA3, H3-3A, HADHB,
HBP1, HGD, HHEX, HK1, HNRNPF, HOOK3, HSD17B2, HSF4, HSPA1A, HSPA1L, IFITM2, IFNGR1, IGBP1, IGDCC4, IL31RA, INSIG2, IQCE, ITGA5, ITPK1, IVNS1ABP, JUN, JUP, KCNK2, KCNK3, KCTD3,
KHSRP, KISS1R, KLF9, KMT2D, KMT2E, KPNA3, L3MBTL1, LARP1, LBP, LCMT1, LIMK1, LIPC, LLGL1, LMAN2, LONRF3, LPAR3, LRRC3, LRRC61, LRRC8D, MAML2, MAOB, MAP3K20, MAP7, MAPK1, MARVELD1,
MBOAT7, MEX3C, MFN2, MICU1, MMP9, MOCS2, MPP1, MRGPRE, MRPS30, MSH5, MYADM, MYD88, MYL11, MYOC, NDUFAF4, NFIC, NFIX, NIPAL1, NLRC5, NOS1, NOS1AP, NPBWR1, NQO2, NT5E, NUDT12,
NUMB, OPN4, PANX3, PCCA, PCDH1, PCM1, PDHB, PER2, PER3, PIAS4, PIGU, PINX1, PKP2, PLAUR, PLEKHG2, POU4F1, PPIH, PPP1R3F, PRCP, PRKCSH, PRKDC, PRP4K, PRPSAP1, PRTN3, PSMB10,
RAB20, RAB26, RAB40B, RAB43, RALB, RALGPS2, RANBP9, RASA4, RASGEF1B, RBM15, RDH16, RELB, RELT, RGS11, RGS14, RGS3, RICTOR, RIF1, RNASET2, RNF139, RORC, RPS6KA3, RSPH3, RTN2, S100A13,
SACK1F, SAMD1, SARS1, SCD5, SDCBP, SECTM1, SELENBP1, SEMA3B, SERPINA1, SFMBT1, SGCD, SHCBP1L, SHH, SIAE, SIRT3, SLAMF7, SLC11A1, SLC18A1, SLC20A2, SLC25A5, SLC26A1, SLC30A10, SLC39A13, SLC6A6, SMAD3,
SMPD1, SMYD5, SNTG2, SNX25, SOD1, SP1, SP100, SPATC1, SPC24, SPECC1, SPTAN1, SRPK2, ST7, STAG2, STAT3, STXBP3, SUN1, SVIL, SYT12, TAF6, TAF6L, TANC1, TANGO2, TBC1D2B, TCERG1,
TDRKH, TENT5A, TFR2, THAP12, THBS1, TIMM8A, TNFRSF12A, TNK2, TNRC6B, TPT1, TRAF5, TRIM11, TRIM13, TRIM26, TRIM39, TRIM62, TXLNG, UBE2L6, UBP1, UPP2, VAMP2, VARS1, VSTM4, YIF1B, YTHDF2,
YWHAH, ZBTB20, ZDHHC9, ZFAND4, ZFP36, ZMYM2, ZMYM6, ZNF169, ZNF207, ZNF565, ZNF605, ZNF652, ZNF74, ZNF746, ZNRF1

Gene set: EGR1_CHEA
